Organism: Homo sapiens
Source: Human Phenotype Ontology gene annotations

Genes with this phenotype in their diseases (38):
- ARX (aristaless related homeobox): Early infantile developmental and epileptic encephalopathy (ORPHA:1934, occasional)
- CACNA1E (calcium voltage-gated channel subunit alpha1 E): Early infantile developmental and epileptic encephalopathy (ORPHA:1934, occasional)
- CASK (calcium/calmodulin dependent serine protein kinase): Early infantile developmental and epileptic encephalopathy (ORPHA:1934, occasional)
- CDKL5 (cyclin dependent kinase like 5): Early infantile developmental and epileptic encephalopathy (ORPHA:1934, occasional)
- DMXL2 (Dmx like 2): Early infantile developmental and epileptic encephalopathy (ORPHA:1934, occasional)
- FKRP (fukutin related protein): Congenital muscular dystrophy with cerebellar involvement (ORPHA:370959, frequent)
- GLB1 (galactosidase beta 1): GM1 gangliosidosis type 1 (ORPHA:79255, frequent)
- GMPPB (GDP-mannose pyrophosphorylase B): Congenital muscular dystrophy with cerebellar involvement (ORPHA:370959, frequent)
- GNAO1 (G protein subunit alpha o1): Early infantile developmental and epileptic encephalopathy (ORPHA:1934, occasional)
- GRIN1 (glutamate ionotropic receptor NMDA type subunit 1): Early infantile developmental and epileptic encephalopathy (ORPHA:1934, occasional); Bilateral generalized polymicrogyria (ORPHA:208447, occasional)
- GRM7 (glutamate metabotropic receptor 7): Early infantile developmental and epileptic encephalopathy (ORPHA:1934, occasional)
- HEPACAM (hepatic and glial cell adhesion molecule): megalencephalic leukoencephalopathy with subcortical cysts 2A (OMIM:613925); megalencephalic leukoencephalopathy with subcortical cysts 2B, remitting, with or without impaired intellectual development (OMIM:613926)
- HERC1 (HECT and RLD domain containing E3 ubiquitin protein ligase family member 1): Megalencephaly-severe kyphoscoliosis-overgrowth syndrome (ORPHA:457359, occasional)
- HTRA1 (HtrA serine peptidase 1): cerebral arteriopathy, autosomal recessive, with subcortical infarcts and leukoencephalopathy 2 (OMIM:600142, 6/6)
- KCNA1 (potassium voltage-gated channel subfamily A member 1): Early infantile developmental and epileptic encephalopathy (ORPHA:1934, occasional)
- LGI1 (leucine rich glioma inactivated 1): Early infantile developmental and epileptic encephalopathy (ORPHA:1934, occasional)
- NEUROD2 (neuronal differentiation 2): Early infantile developmental and epileptic encephalopathy (ORPHA:1934, occasional)
- OSTM1 (osteoclastogenesis associated transmembrane protein 1): autosomal recessive osteopetrosis 5 (OMIM:259720, 1/3)
- PIGP (phosphatidylinositol glycan anchor biosynthesis class P): Early infantile developmental and epileptic encephalopathy (ORPHA:1934, occasional)
- PIGQ (phosphatidylinositol glycan anchor biosynthesis class Q): Early infantile developmental and epileptic encephalopathy (ORPHA:1934, occasional)
- PLEKHG2 (pleckstrin homology and RhoGEF domain containing G2): leukodystrophy and acquired microcephaly with or without dystonia; (OMIM:616763)
- PNKP (polynucleotide kinase 3'-phosphatase): Early infantile developmental and epileptic encephalopathy (ORPHA:1934, occasional)
- POMGNT1 (protein O-linked mannose N-acetylglucosaminyltransferase 1 (beta 1,2-)): Congenital muscular dystrophy with cerebellar involvement (ORPHA:370959, frequent)
- POMK (protein O-mannose kinase): Congenital muscular dystrophy with cerebellar involvement (ORPHA:370959, frequent)
- POMT1 (protein O-mannosyltransferase 1): Congenital muscular dystrophy with cerebellar involvement (ORPHA:370959, frequent)
- POMT2 (protein O-mannosyltransferase 2): Congenital muscular dystrophy with cerebellar involvement (ORPHA:370959, frequent)
- RHOBTB2 (Rho related BTB domain containing 2): Early infantile developmental and epileptic encephalopathy (ORPHA:1934, occasional)
- RIN2 (Ras and Rab interactor 2): RIN2 syndrome (OMIM:613075, 1/1)
- SCN1B (sodium voltage-gated channel beta subunit 1): Early infantile developmental and epileptic encephalopathy (ORPHA:1934, occasional)
- SCN2A (sodium voltage-gated channel alpha subunit 2): Early infantile developmental and epileptic encephalopathy (ORPHA:1934, occasional)
- SCO2 (synthesis of cytochrome C oxidase 2): cardioencephalomyopathy, fatal infantile, due to cytochrome c oxidase deficiency 1 (OMIM:604377, 1/1)
- SIK1 (salt inducible kinase 1): Early infantile developmental and epileptic encephalopathy (ORPHA:1934, occasional)
- SLC12A6 (solute carrier family 12 member 6): agenesis of the corpus callosum with peripheral neuropathy (OMIM:218000, 1/3)
- SLC25A22 (solute carrier family 25 member 22): Early infantile developmental and epileptic encephalopathy (ORPHA:1934, occasional)
- SLC32A1 (solute carrier family 32 member 1): Early infantile developmental and epileptic encephalopathy (ORPHA:1934, occasional)
- TIMM50 (translocase of inner mitochondrial membrane 50): 3-methylglutaconic aciduria type 9 (ORPHA:505216, very frequent)
- TRIM8 (tripartite motif containing 8): Early infantile developmental and epileptic encephalopathy (ORPHA:1934, occasional)
- VPS11 (VPS11 core subunit of CORVET and HOPS complexes): VPS11-related autosomal recessive hypomyelinating leukodystrophy (ORPHA:466934, frequent)

Further genes annotated to more specific terms (1):
PLP1

Phenotype: Diffuse white matter abnormalities
Identifier: HP:0007204
Parent terms: is a Abnormal cerebral white matter morphology
Child terms with annotated genes: Confluent hyperintensity of cerebral white matter on MRI (1)
